Organism: Homo sapiens
Source: miEAA, NPInter mature

microRNAs (19):
- hsa-miR-4294
- hsa-miR-524-3p
- hsa-miR-1200
- hsa-miR-3681-3p
- hsa-miR-199b-5p
- hsa-miR-449b-3p
- hsa-miR-145-3p
- hsa-miR-34c-5p
- hsa-miR-664a-3p
- hsa-miR-202-3p
- hsa-miR-499a-3p
- hsa-miR-361-3p
- hsa-miR-4329
- hsa-miR-34a-3p
- hsa-miR-4324
- hsa-miR-199a-5p
- hsa-miR-670-5p
- hsa-miR-5195-3p
- hsa-miR-621

microRNA set: RANBP17
